SCCOHT-1
Homo sapiens, Enrichr library DepMap CRISPR GeneDependency CellLines 2023

Set type: genes whose CRISPR knockout reduces the fitness of a cancer cell line
Resource: https://depmap.org/

Genes (819):
HCCS, AK2, NCKAP1, PAPOLA, MZT2B, GAN, NDUFA13, COX19, H2AC7, DAXX, BTAF1, SLC25A26, ELF2, TMCO6, BRIP1, DPH2, LRRC37B, PAQR6, METTL17, WASHC5, GTF3C6, DMRTA2, AARS2, CNN2, TOMM70,
TRUB2, RBSN, COCH, PCYT2, MRPL48, SREK1, WAPL, FAM222B, PRADC1, CDPF1, MT2A, COMMD10, PARN, TMEM151A, MTFMT, EHMT1, NFKBIE, PMM2, FARS2, CIAO2A, LGALS9B, UBOX5, H2AC8, MED19, PROCA1,
ATP2C1, PRR30, SLC4A7, GFM2, COA6, MRPL58, COASY, COG4, INTS13, WDR83OS, DAZAP1, PNMA1, NSMCE2, GATA3, HMBS, XYLT2, MRPS18B, EOMES, CTDNEP1, SELENOI, TLN1, MIX23, EZH2, DPPA5, DARS2,
RNASEH2A, SSBP3, SLC27A5, UBL7, BECN1, AURKAIP1, CCNE1, OR7G1, CYP27B1, TMEM165, SLC38A2, WDR44, SSBP1, ZC3H7A, FRS2, PRKCSH, COMMD8, FANCE, OGA, QRSL1, FOXRED1, EED, CEND1, WASHC2C, FANCF,
USP1, SLC35B2, CCNT1, CAD, COA7, SDHB, PARL, FLII, GNG10, RANBP3, UROS, EXO1, CHD8, MRPL17, IBA57, ADAMTSL5, KLHL11, GGTLC1, TADA2B, ATF6B, SLC39A9, WWTR1, AASDHPPT, TUBE1, RHBDF1,
IPPK, OR2T2, THOC6, SPNS1, CCNI, JMJD6, CEP68, USE1, ATP23, TLCD1, NME6, ZNF98, MSL1, CENPF, UBE2Z, DGAT1, FANCM, PRR22, HNRNPA2B1, SINHCAF, UGP2, ZC3H3, TARBP2, UBE2E3, COA3,
FIBIN, HAP1, TRAF7, EMSY, OST4, SRSF5, POGZ, ADAT3, ZNF285, ZNF839, FANCG, HNRNPA0, REV3L, COX18, TRERF1, RRAGA, RAD23A, INTS14, HIGD2A, MIIP, BCS1L, GATAD2A, MRPL12, ARID4B, CHTOP,
C1D, PAGR1, MEMO1, SOS1, CPD, ZBTB24, MZF1, FAM25A, ADAM11, MTMR6, SDHAF1, NFE2L3, MTMR9, CTXN1, MED23, PIN4, ZFAT, KRTAP5-1, OLFML3, UNK, TWF1, STRADB, CNBD2, VPS54, CNOT2,
IMPDH2, ZNF281, SETX, CFDP1, EMC4, MRPL51, BAP1, LHX4, MRPL14, CAMLG, CENPP, APOC1, PHLDA1, HROB, LIG3, TSPAN31, PPL, ACSL3, SLC7A5, H4C9, SPAG5, TRIT1, WASHC3, PAXIP1, PRDX2,
BRPF1, PHF6, COMTD1, MRPL19, HNRNPR, GOLGA6D, H2BC10, PCNX3, EHMT2, WDR48, MRPS28, COX11, SCAF1, FURIN, ZNF622, CDC42SE1, TFAP4, ZW10, WIZ, NAA35, LRRC37A3, TMSB10, AIFM1, TEN1, IDH3A,
CRACDL, LARS2, NFE2, SLC1A5, POTEH, DPY19L2, ZNF138, KHDRBS1, GET4, CEP97, PIGL, CSF3R, TIPRL, NDUFA10, RABIF, KDM8, UBIAD1, ICE2, MIPEP, ZNF644, RHEX, BLTP2, PHF12, EARS2, XRCC4,
AKIRIN1, SLC7A1, FERMT2, LDB1, NSMCE4A, ZFP36L2, ATP2B1, TXNRD1, TEPSIN, MAPK1, CSK, CCND3, C9orf78, MTERF4, CUL2, CSH2, FOSL1, PLEKHM1, ZNF658, FASTKD5, LCMT1, CYC1, RMI2, TADA1, HARS2,
MPHOSPH6, USF2, TM7SF2, UBE2A, CIRSR, SLC25A22, FRG1, PRR7, MED24, ABRAXAS1, FAAP100, SLC31A1, CCNT2, COX6C, CTDSPL2, CDCA3, TOR2A, FGFR2, CARF, BICDL2, KRAS, TNFRSF8, MCCD1, CYB5R5, WDR73,
ASS1, MRPS30, CEP131, CYB5B, USB1, DMKN, RING1, ITGB1, PTP4A1, CEP55, MKRN1, POLG2, NME2, CACYBP, SAMD4B, PLIN4, MEN1, VPS16, MTRFR, GET1, ATP5MC1, SLX4, HSD17B10, MTCH2, RNASEH2C,
PTAR1, CXCL1, BORCS5, ATMIN, PRCC, CYP2A13, CDIN1, VPS52, NDUFS3, TAF13, DDX28, FBLIM1, C3orf38, VMA21, B3GNT4, PPP2R2A, COX4I1, GCN1, H3C11, ADCY3, TAFAZZIN, ATP5PF, UBAP2L, NCOA4, NDE1,
KIF18B, RBIS, RFFL, FAAP20, CLN6, SUPT3H, PACS2, HACL2, MDM4, SIRT5, FOXO3B, ARL8B, ATRX, GMNN, ARHGAP23, THAP5, YPEL3, SNRPA, CHD1, HDAC4, COX10, METTL1, XXYLT1, PDE12, UIMC1,
LSM14A, PSME2, MUS81, SPTY2D1, BCL9L, NFYA, PSMG1, ZNF511, CCDC22, PTGES3, EP300, ALG10B, KLF10, SLMAP, SAAL1, FPGS, SSX1, CRAMP1, TUBD1, AHCYL1, MRPL9, MRPL20, SEPSECS, KRTAP10-9, CEPT1,
H2BC14, SEPHS2, H2BC3, NASP, UCHL5, NUP58, SYNCRIP, HS2ST1, MBTPS2, HSF1, NACA2, PDE6G, DIDO1, CNOT7, TMEM44, WDR86, ALMS1, HUS1, ANAPC7, KDSR, MRPL2, MDC1, TMEM11, MICOS10, UBE2S,
CCDC93, EEFSEC, FAM89B, TMEM86B, PRDM10, MIB1, DNLZ, CHTF8, UNC50, TRIM28, NUDT17, RGP1, MRE11, KLHDC8A, ARMC6, ARHGEF5, ZMYM3, MDM2, P4HTM, TXN2, POLG, RPUSD4, NDUFA9, KNTC1, SSBP4,
GFM1, H3-4, PYGO2, TRIM61, MRPL47, ZFC3H1, PCNT, ELOA, ZNF273, SAP130, SLC25A41, ATP5MG, NXT1, HAX1, MEAF6, CWF19L1, ERCC6L, HOMER3, GOLGA6B, VPS37C, COXFA4, SDC1, HES6, FAM219A, RMND5A,
ATP5ME, MGRN1, CD2BP2, PARS2, BRMS1, PRDX1, ZNHIT1, THUMPD1, NDUFV1, PDCL, CLK2, FANCL, MTHFD1, UBE2J2, FAM50A, POLQ, ARID5A, HMGN1, TMEM230, SRD5A3, PSTK, GLCE, TEDC2, SDHA, ZNF674,
NDUFV2, CEP85, UXS1, PPP6R2, TWNK, LIG1, RCC1L, NISCH, MRPL50, TFPT, DROSHA, WASHC4, CHD7, LIAS, CDC42BPG, PIGC, DSCC1, ERAL1, ACD, PIGH, TYRO3, CCNC, TSC1, ZNF468, H3C1,
MRPS17, TNNT2, SIVA1, SAFB, CIP2A, DUXA, CERS2, XRCC1, ORC3, PTBP1, MEAK7, SHOC2, PPM1D, POU2F1, ZNF217, ZDHHC8, UBR5, PRORP, RFC1, MRPL16, LST1, POLR1G, DCP2, TECR, EXT1,
UQCR10, CCND2, PRPF39, KIF2C, MTIF3, COMMD3, WRN, RAB10, FOXO3, PSME1, NSUN5, KEAP1, PCGF3, DIAPH3, KRTAP4-3, NDUFA2, MTA2, MET, MXRA7, CDS2, VPS45, AP1G2, ERCC4, TSLIG3B, RMND1,
STX4, ZFAND5, KMT5B, PPA2, PDCD6, FANCD2, UQCRB, TPM3, RNF168, MGAT1, SGPP1, RHOF, UQCRQ, IGLON5, RRAGC, COX6B1, H4C1, TAF5L, RBM12, GDF1, TSC2, MRPL24, PSME3, ZNF593, MRPL28,
FAAP24, PSMF1, PARP1, NFIB, GATC, OTUB1, IWS1, RARS2, TGIF1, RCOR1, NDUFS1, TADA2A, FNIP2, IRF9, NUTM2A, PIK3CD, DDN, NDUFB2, KCNIP3, MPV17, PTK2, MZT2A, HNRNPF, PRR12, MYL12B,
IMMT, SFR1, LGALS9, HNRNPA1, TAF1D, GON4L, C17orf58, SNX17, RPS6KB1, DCPS, TRMT10C, BRD2, MRPS18C, HAPSTR1, MRPL40, GJA3, MIEF2, YPEL1, AARSD1, LLPH, VTI1B, CADM4, ARID1B, TRIM33, UBE2T,
DICER1, UBB, NPHS1, ZNRD2, SLC3A2, H2BC18, ZNF143, EPOP, MAP3K2, ESRRA, LSM12, ENO3, ADM5, CLCC1, KAT2A, UQCR11, ATAD5, FANCA, RNF40, UBE2K, ARMC5, ANKRD52, BRCA1, CCDC137, SLC35A2,
SUZ12, CHTF18, SIRT1, SDHAF2, SUPT7L, SRRD, IL9R, VPS29, UBE2O, EPC1, CXCL2, OTUD5, NONO, MRPL23, HEMK2, ARF1, CTBP2, WDR89, DNAJC19, HS1BP3, ITGAV, HORMAD1, KDM5A, MRPL3, MYO18A,
CABP7, PTCD1, PXN, MAPRE1, MRPS6, SP3, B3GAT3, NDUFA8, EXT2, DLG5, ZNF132, MRPL13, MRPL18, BRAP, SETD1B, DUSP22, KIF14, FH, MAP4, NDUFC1, DHX30, COIL, POLE3, NAA40, MARCHF5,
ABHD15, RPUSD3, SLC25A37, TRNAU1AP, PIAS1, PLEKHN1, MON2, MRPS35, NDUFB11, ST6GALNAC6, ARHGAP27, INHBE, PPY, MLX, UBA6, MICOS13, DDX31, SLC39A10, FANCI, TEFM, VCPIP1, EMC1, KRTAP10-1, UQCC3, GPR137,
MAP3K4, CHAMP1, CYP4F11, TXNDC9, KLHL12, CEP57, CLEC18B, GLRX5, PHIP, ZWILCH, SPATA31A7, XRRA1, HYLS1, B3GALT6, CXXC1, COX15, ITPK1, G3BP2, PHF23, WARS2, SSR2, MRM2, BARD1, ALDOC, TBC1D28,
ALG8, RUFY2, RAB7A, STRIP1, ATIC, YJEFN3, EMC6, TCERG1, CCS, NIF3L1, PLAUR, TAF6L, MRPS7, HSPA14, RTN3, JUN, PPM1G, MRPL15, C1QBP
